Organism: Dictyostelium discoideum
Source: Gene Ontology annotations
Aspect: molecular function
Evidence codes: ISS sequence or structural similarity

Genes annotated directly (1):
- DDB_G0280135: enables, ISS

GO term: methionine adenosyltransferase regulator activity
Binds to and modulates the activity of methionine adenosyltransferase.
Identifier: GO:0048270
Synonyms: MAT regulator activity
Parent terms: is a enzyme regulator activity
